Gene set: CTR9
Organism: Saccharomyces cerevisiae
Source: YeastEnrichr library PPI Hubs BioGRID 2018
Set type: interaction partners of the named gene

Genes (64):
- ADH1 (alcohol dehydrogenase ADH1)
- APE1 (metalloaminopeptidase APE1)
- CCR4 (CCR4-NOT core exoribonuclease subunit CCR4)
- CDC19 (pyruvate kinase CDC19)
- CDC73 (Cdc73p)
- CEG1 (mRNA guanylyltransferase)
- CFT1 (cleavage/polyadenylation factor CFT1)
- CHD1 (chromatin-remodeling ATPase CHD1)
- CKA1 (casein kinase 2 catalytic subunit CKA1)
- CKA2 (casein kinase 2 catalytic subunit CKA2)
- CKB1 (casein kinase 2 regulatory subunit CKB1)
- CKB2 (casein kinase 2 regulatory subunit CKB2)
- CRT10 (Crt10p)
- CSE4 (centromeric DNA-binding histone H3-like protein CSE4)
- CTR9 (Ctr9p)
- DAL80 (Dal80p)
- DHH1 (DExD/H-box ATP-dependent RNA helicase DHH1)
- FAM208B
- HDA2 (Hda2p)
- HMS2 (Hms2p)
- HSP104 (chaperone ATPase HSP104)
- IML1 (GTPase-activating protein IML1)
- INO80 (chromatin-remodeling ATPase INO80)
- ISW1 (chromatin-remodeling ATPase ISW1)
- LEO1 (Paf1-complex subunit LEO1)
- LYS12 (homoisocitrate dehydrogenase)
- MEC1 (protein kinase MEC1)
- MMS1 (Mms1p)
- MMS22 (Mms22p)
- MPT5 (Mpt5p)
- MUM2 (Mum2p)
- MYO2 (myosin 2)
- NAB2 (mRNA-binding protein NAB2)
- NBR1
- NPL3 (mRNA-binding protein NPL3)
- NUP116 (FG-nucleoporin NUP116)
- PAF1 (Paf1p)
- PEX14 (Pex14p)
- PHO81 (Pho81p)
- PMA1 (H(+)-exporting P2-type ATPase PMA1)
- POB3 (FACT complex subunit POB3)
- PRE1 (proteasome core particle subunit beta 4)
- PUF3 (mRNA-binding protein PUF3)
- RPB3 (DNA-directed RNA polymerase II core subunit RPB3)
- RPC82 (DNA-directed RNA polymerase III subunit C82)
- RPO21 (DNA-directed RNA polymerase II core subunit RPO21)
- RPT1 (proteasome regulatory particle base subunit RPT1)
- RTF1 (RNA polymerase-associated protein)
- RVB1 (RuvB family ATP-dependent DNA helicase pontin)
- SBP1 (Sbp1p)
- SET1 (histone methyltransferase SET1)
- SLT2 (mitogen-activated serine/threonine-protein kinase SLT2)
- SMT3 (SUMO family protein SMT3)
- SPT16 (chromatin-remodeling protein SPT16)
- SPT5 (transcription elongation factor SPT5)
- SSA2 (Hsp70 family chaperone SSA2)
- STB2 (Stb2p)
- STE50 (Ste50p)
- STP22 (ubiquitin-binding ESCRT-I subunit protein STP22)
- TAF1 (histone acetyltransferase)
- TAF10 (Taf10p)
- TUP1 (chromatin-silencing transcriptional regulator TUP1)
- VAM6 (Vam6p)
- YEF3 (translation elongation factor EF-3)
